Organism: Homo sapiens
Source: miEAA, NPInter mature

microRNAs (15):
hsa-miR-501-3p hsa-miR-146a-3p hsa-miR-522-3p hsa-miR-183-3p hsa-miR-186-3p hsa-miR-1911-3p hsa-miR-668-3p hsa-miR-146b-3p hsa-miR-193b-3p hsa-miR-199a-3p hsa-miR-224-3p hsa-miR-615-3p hsa-miR-199b-3p hsa-miR-100-5p hsa-miR-132-3p

microRNA set: GOSR1
